Kinase: EIF2AK4 (eukaryotic translation initiation factor 2 alpha kinase 4)
Organism: Homo sapiens
Source: KEA3, prePPI library
Content: binding partners predicted by PrePPI

Interacting proteins (539):
EIF2AK1, HDAC6, USP10, MAPK13, GNAQ, BAG2, FXR1, NLK, SETD2, CHUK, IRAK2, LDHA, PPP1R15B, PRKCG, SREBF1, STK38, ATG12, EIF2B1, PTK2B, INHBB, PSMD14, SCAMP5, PTPN11, CCNYL1, MAP3K20,
PLAA, SYNCRIP, DERL3, WT1, ATRX, CCT8, NUDCD3, SIGIRR, CLN3, EIF5, TICAM1, UBE2D3, AGO2, PML, PRKCI, STK17A, GSK3A, UBE2D4, MTIF3, PSMD1, RPL23A, ATP2A2, IBTK, ADNP, FBXO6,
EPRS1, AURKA, SNCA, ATG13, RPL27A, NUAK1, AMFR, TARS1, EDEM1, MLH1, MAPK7, EIF3L, FMR1, TRIM24, MAPK14, SPHK1, EP300, EGFR, DNAJA2, HSPA1L, BRF1, RPS27A, MAP4K5, EIF4A2, EIF3E,
PSEN1, TASOR2, EIF4E2, EIF3A, UBE2I, SRPK1, CCNB2, WDR36, RPS4Y2, EIF3M, CLK4, MORF4L2, EIF4G3, CAD, SMAD1, DDIT3, MAP3K7, TNRC6A, CSNK2A3, DENR, PRKCD, AGO1, IPO8, CDK2, ELP1,
EIF5B, UBE2D2, EDEM2, TAOK3, HSP90B1, PRKDC, HSPA4L, NPC1, FN1, NCOA5, EIF3H, PARP1, UBR2, CTR9, MARK2, NOS3, MKNK1, RPL5, MAST2, CSNK2A2, PPP1R15A, EIF2AK3, STAT3, RPS17, MAP4K3,
MAP3K2, MTPN, STK24, PHIP, CCND1, PSMA1, OS9, DERL1, ATG10, EIF3I, HMGB2, AGO4, PRKCQ, CTIF, VCAM1, VAPB, EIF5A, EIF2B3, ATG4C, PKN2, ACTR3, RPS4Y1, ATG5, MATR3, CCNE2,
RPS4X, UBE2J2, EIF4EBP2, HIPK1, PAIP1, EDEM3, KARS1, EIF4H, TICRR, ERP44, RFC1, TRIB1, PIM3, NEK9, RBL1, HARS1, MAPK8, CTSD, EIF2B2, MAPK11, EIF4G1, CCNA1, NEK7, CDK13, IGF2BP1,
ASNS, LRPPRC, PPP1CC, LATS1, UBR1, RPLP1, LATS2, IRAK3, UBXN4, MELK, GNAS, LIMK1, INSIG1, BMPR2, RPS6KB2, IGF2BP3, BECN1, PRKAR2B, NFKBIA, LMNA, TLR2, WFS1, OGT, ATG4B, RB1CC1,
CCNG2, BUB3, GFM1, CORO1C, RPL39, IGFBP5, GARS1, HSPH1, PRKCA, BCOR, EIF3B, CCNT1, CCNE1, IDE, ABCF3, MSH2, METAP1, CCNG1, RNF5, TP53, DAZL, LRP6, SACM1L, NCBP1, CUL3,
DNAJB4, ITGA6, INSR, DARS1, TOR1A, RAD50, SOCS1, MAPK1, SCAP, CETN2, EIF3K, MAST3, RPS6KA5, AGO3, CSNK1D, STIP1, TARS2, AARSD1, EIF5AL1, TLK1, AXL, RPS3, CCNB1, ATP2A1, BCAT1,
TLR6, TARS3, YWHAE, GTF2B, EIF2A, SUMO2, GNB4, YWHAB, PSME3, WDR11, PPP1CA, CDK5, GTF3C3, PRG3, ATG101, EEF1G, WDTC1, KALRN, FARS2, RPL36AL, PPP1CB, FARSB, USP14, RPS15A, SIK2,
HNRNPR, IKBKB, MTIF2, UBE2E1, EIF4A3, PRKCZ, CDC27, SLK, PRKACA, ATF4, PHKG2, CSNK1G1, ATG14, PRPF8, IMPACT, NFKB1, CCT4, MTFR1, BRCA1, BOLL, ITGA2, PRKAR1B, PIK3R4, EIF2B5, UBB,
HSPD1, AKT1, SRPK3, PLK1, UBE2Q2, PSMD2, SNRK, INSIG2, MLF1, ERN1, ATG3, RAD23B, SNRNP200, SUPT5H, SUMO1, HSPA8, EIF3F, PSMD4, MKNK2, TIA1, HNF1B, CD14, CCNY, PIM2, SGK3,
PAIP2B, EIF3C, CERT1, RPL6, TLR4, SREBF2, TLR1, JAK2, YWHAQ, RB1, PRPF4, EIF1, MSX1, NARS1, PAICS, CIP2A, NIBAN1, FADS1, ATP2C1, PDHB, SARS2, CTSV, NBR1, ANAPC5, NEK4,
ITGA1, HFE, MAPK3, TPR, EEF1A1, RPS11, TRAP1, YOD1, PDGFRB, CDKN1A, CDC23, GNB1, MAPK6, PFKFB3, IGF2BP2, EEF1A2, ARRB2, SGK2, PRKAA2, LBP, PSMA4, EIF2AK2, CCNA2, EIF3D, PRKAR2A,
SNX1, HERPUD1, EIF2S1, STUB1, HERPUD2, PRKAA1, EIF4B, RPTOR, PPP3CA, APPL1, HSPA4, CCDC47, CILK1, ERO1A, BUB1B, NFE2L2, UBC, CSNK1E, PRDX2, EIF3G, CUL1, CROT, DAP, TOP1, RPL36A,
VDR, UHMK1, RPL4, TUT4, PRKCE, UBE2B, ROCK1, EIF2S3, ELAVL1, SARS1, BCAT2, EIF4EBP1, TSC1, PDPK1, PAIP2, CSNK1A1, MTOR, DARS2, HNRNPA2B1, RYK, FAF2, CAV1, SMAD4, CSNK2A1, INTS2,
PRKACB, VCP, LARS1, CCNC, RIPK2, PKM, KIF11, IGF1R, EIF2AK4, JKAMP, CDC16, TRMT6, EIF3J, ACVR1, HSPB1, SERPINH1, CHEK2, ULK2, MAX, PRPF6, NCBP2, MAPK12, MAP2K7, HSPA6, APTX,
DERL2, CCND2, CUL4A, RPS3A, SIRT1, SRP9, IARS1, TRIO, USP46, DDX1, ANAPC4, HSPA2, UBE2E3, PFKFB1, EIF4G2, NCK1, DAPK1, EFL1, CALR, LYPLA1, RPS6KC1, PIK3R1, EIF2B4, PSMB2, JUN,
N4BP1, YWHAZ, FARSA, ERBB3, ILK, GNPAT, HARS2, GCN1, ATG16L1, CDC37, SIN3A, EIF2S2, MSX2, PUM1, CDK1, HSPA5, WNT5A, DNAJA1, HSP90AB1, IRAK1, ATG9A, MAP1LC3A, UBE2D1, CCND3, IPO7,
DNAJC3, UBE2L3, PAK2, STAT1, PSMC2, ADAM10, ATF6, EIF1AX, NEDD4, SELENOS, RACK1, ITGAV, EIF1B, CREB3L2, CDKN2B, MRPL30, CACYBP, HLCS, TGFBR1, MAP2K5, PAK3, PPP2CA, RPS6KA1, PSMF1, FEM1B,
STK25, ITGA4, LEO1, ITGB3, PSMD10, NUAK2, GSK3B, HSP90AA1, CHEK1, RPS6KB1, PSMA3, SRP14, PAK1, TRAF6
